# diol biosynthetic process

Organism: Homo sapiens
Source: Harmonizome dataset GO Biological Process Annotations 2023
Set type: biological process
Association: gene-biological process associations from curated gene annotations
Measurement: association by literature curation

The chemical reactions and pathways resulting in the formation of a diol, any alcohol containing two hydroxyl groups attached to saturated carbon atoms. (Gene Ontology, GO_0034312)

Genes (18):
ABCA2, ACER1, ACER2, ACER3, ASAH1, ASAH2, DHFR, GBA1, GCH1, QDPR, SPHK1, SPHK2, SPR, SPTLC1, SPTLC2, SPTLC3, SPTSSA, SPTSSB

Link: http://amigo.geneontology.org/amigo/term/GO_0034312
